Organism: Homo sapiens
Source: Probes & Drugs

Targets (17):
- GABRA1 (gamma-aminobutyric acid type A receptor subunit alpha1): biochemical pActivity 9.0
- GABRA2 (gamma-aminobutyric acid type A receptor subunit alpha2): biochemical pActivity 9.0
- GABRQ (gamma-aminobutyric acid type A receptor subunit theta): biochemical pActivity 9.0
- GABRG3 (gamma-aminobutyric acid type A receptor subunit gamma3): biochemical pActivity 9.0
- GABRA3 (gamma-aminobutyric acid type A receptor subunit alpha3): biochemical pActivity 9.0
- GABRB2 (gamma-aminobutyric acid type A receptor subunit beta2): biochemical pActivity 9.0
- GABRB3 (gamma-aminobutyric acid type A receptor subunit beta3): biochemical pActivity 9.0
- GABRA6 (gamma-aminobutyric acid type A receptor subunit alpha6): biochemical pActivity 9.0
- GABRP (gamma-aminobutyric acid type A receptor subunit pi): biochemical pActivity 9.0
- GABRB1 (gamma-aminobutyric acid type A receptor subunit beta1): biochemical pActivity 9.0
- GABRG1 (gamma-aminobutyric acid type A receptor subunit gamma1): biochemical pActivity 9.0
- GABRD (gamma-aminobutyric acid type A receptor subunit delta): biochemical pActivity 9.0
- GABRE (gamma-aminobutyric acid type A receptor subunit epsilon): biochemical pActivity 9.0
- GABRA4 (gamma-aminobutyric acid type A receptor subunit alpha4): biochemical pActivity 9.0
- GABRA5 (gamma-aminobutyric acid type A receptor subunit alpha5): biochemical pActivity 9.0
- TSPO (translocator protein): biochemical pActivity 8.82
- GABRG2 (gamma-aminobutyric acid type A receptor subunit gamma2): biochemical pActivity 9.0

Compound: PD182851
